# negative regulation of pro-B cell differentiation (GO:2000974)

Organism: Mus musculus
Source: miEAA, GO Annotations indirect mature

microRNAs (13):
mmu-miR-139-5p, mmu-miR-146a-3p, mmu-miR-146a-5p, mmu-miR-146b-5p, mmu-miR-1a-3p, mmu-miR-219a-5p, mmu-miR-23b-3p, mmu-miR-34a-3p, mmu-miR-34a-5p, mmu-miR-34c-5p, mmu-miR-380-3p, mmu-miR-7b-5p, mmu-miR-9-5p
